Organism: Homo sapiens
Source: Harmonizome dataset PFOCR Pathway Figure Associations 2024
Set type: pathway
Association: protein-pathway associations extracted from figures in published literature
Measurement: association by literature curation

Genes (8):
ACO1, SDHA, GGPS1, FDPS, RPE, LPP, PSD, FDFT1

Gene set: PMC10495361__F6
Summary diagram of specific metabolic pathways involved in Chinese yew seed germination (Pathway Figure Optical Character Recognition, )
Study: PMC10495361
Link: https://pfocr.wikipathways.org/figures/PMC10495361__F6.html
